somite 14 dermomyotome
Mus musculus, Alliance of Genome Resources curated wild-type expression

Identifier: EMAPA:16442
Parent terms: part of somite 14; part of trunk dermomyotome
Aspect: anatomical structure

Genes expressed here (1):
- Myf6 (myogenic factor 6): (TS15, immunohistochemistry) PMID:7929574
